purine nucleoside metabolic process
Macaca mulatta, Gene Ontology annotations

The chemical reactions and pathways involving one of a family of organic molecules consisting of a purine base covalently bonded to a sugar ribose (a ribonucleoside) or deoxyribose (a deoxyribonucleoside).

Identifier: GO:0042278
Synonyms: purine nucleoside metabolism
Parent terms: is a nucleoside metabolic process; is a purine-containing compound metabolic process
Child terms with annotated genes: purine nucleoside catabolic process (9); purine nucleoside biosynthetic process (6); purine deoxyribonucleoside metabolic process (5); purine ribonucleoside metabolic process (24)
Aspect: biological process
Evidence codes: IBA biological aspect of ancestor; IEA electronic annotation

Genes annotated directly (3):
- OARD1 (O-acyl-ADP-ribose deacylase 1): involved in, IBA; IEA
- MACROD2 (mono-ADP ribosylhydrolase 2): involved in, IBA; IEA
- MACROD1 (mono-ADP ribosylhydrolase 1): involved in, IBA; IEA

Further genes annotated to more specific terms (27):
- A0A1D5QU76
- ACP3 (acid phosphatase 3)
- ADA (adenosine deaminase)
- ADA2 (adenosine deaminase 2)
- ADI1 (acireductone dioxygenase 1)
- ADK (adenosine kinase)
- AHCY (adenosylhomocysteinase)
- AHCYL1 (adenosylhomocysteinase like 1)
- AHCYL2 (adenosylhomocysteinase like 2)
- APIP (APAF1 interacting protein)
- BLOC1S6 (biogenesis of lysosomal organelles complex 1 subunit 6)
- DGUOK (deoxyguanosine kinase)
- ENOPH1 (enolase-phosphatase 1)
- ENPP4 (ectonucleotide pyrophosphatase/phosphodiesterase 4)
- F7H566
- GDA (guanine deaminase)
- GNMT (glycine N-methyltransferase)
- HPRT1 (hypoxanthine phosphoribosyltransferase 1)
- MAPDA (N6-Methyl-AMP deaminase)
- MRI1 (methylthioribose-1-phosphate isomerase 1)
- MTAP (methylthioadenosine phosphorylase)
- NT5C1A (5'-nucleotidase, cytosolic IA)
- NT5C1B (5'-nucleotidase, cytosolic IB)
- NUDT1 (nudix hydrolase 1)
- PNP (purine nucleoside phosphorylase)
- PRTFDC1 (phosphoribosyl transferase domain containing 1)
- XDH (xanthine dehydrogenase)
